JEG-3
Homo sapiens, Harmonizome dataset Sanger Dependency Map Cancer Cell Line Proteomics

cell line derived from Other Solid Cancers Tumour (Cell Model Passports, SIDM01218)

Link: https://cellmodelpassports.sanger.ac.uk/passports/SIDM01218
Set type: cell line
Association: gene-cell line associations by differential expression of genes across cell lines
Measurement: protein expression by mass spectrometry

Higher abundance (100):
A2M, AASS, ACOX1, AGAP3, ALDH6A1, ARID2, ARID3A, BCAT2, C1D, C20orf204, C2orf72, CCDC117, CCDC126, CEBPB, CKAP2, CKM, CLASP2, CLIC3, CPVL, CRACR2B, CTSL, CTSV, CYB5R1, CYP11A1, CYP19A1,
DAG1, DHTKD1, EFNA1, EIF4E2, FBL, GATA3, GCSH, GFER, GIT2, GLDC, GM2A, GTF2H1, HNRNPAB, HSPA5, IMP4, INF2, INSR, IQGAP1, ITGA5, KIAA1217, KIF20A, LAMA3, LIN28B, LMAN2, LMNB1,
LRP1, LRPAP1, MAN1A2, MAOA, MORF4L2, MREG, MUL1, NFKB1, NTHL1, OS9, PABPN1, PDIA3, PDIA6, PHLDB1, POLA1, POMT2, PRKCD, PTBP1, PTBP3, PVR, RAB1A, RAB6A, RBM34, RBMXL1, RNF213,
RP2, RPGRIP1L, RRP7A, SDF2L1, SENP3, SIL1, SLC12A9, SLC16A1, SLC29A1, SLC29A2, SLC2A1, SLC30A1, SLC5A6, SNAP23, SPOUT1, STS, TAF12, TECR, TFAP2C, TFAP2D, TMED9, TRMT5, UBAC2, UGGT1, WFS1

Lower abundance (99):
- NELFA (negative elongation factor complex member A)
- GPD2 (glycerol-3-phosphate dehydrogenase 2)
- CLP1 (cleavage factor polyribonucleotide kinase subunit 1)
- UBA3 (ubiquitin like modifier activating enzyme 3)
- OSBP (oxysterol binding protein)
- WRAP53 (WD repeat containing antisense to TP53)
- VPS18 (VPS18 core subunit of CORVET and HOPS complexes)
- GTF2I (general transcription factor IIi)
- PDPR (pyruvate dehydrogenase phosphatase regulatory subunit)
- USP47 (ubiquitin specific peptidase 47)
- CTBP1 (C-terminal binding protein 1)
- NHSL3 (NHS like 3)
- KRABD3 (KRAB domain containing 3)
- CHPT1 (choline phosphotransferase 1)
- IFT122 (intraflagellar transport 122)
- VAMP3 (vesicle associated membrane protein 3)
- SCCPDH (saccharopine dehydrogenase (putative))
- RPL38 (ribosomal protein L38)
- NISCH (nischarin)
- GMPR2 (guanosine monophosphate reductase 2)
- DECR1 (2,4-dienoyl-CoA reductase 1)
- NAA20 (N-alpha-acetyltransferase 20, NatB catalytic subunit)
- COL7A1 (collagen type VII alpha 1 chain)
- MTDH (metadherin)
- HIP1 (huntingtin interacting protein 1)
- UBE2V2 (ubiquitin conjugating enzyme E2 V2)
- PHYKPL (5-phosphohydroxy-L-lysine phospho-lyase)
- UBE2Z (ubiquitin conjugating enzyme E2 Z)
- LSM14B (LSM family member 14B)
- CCDC22 (CCC complex scaffolding subunit CCDC22)
- BANF1 (barrier to autointegration nuclear assembly factor 1)
- NIPSNAP1 (nipsnap homolog 1)
- PEX6 (peroxisomal biogenesis factor 6)
- AIP (AHR interacting HSP90 co-chaperone)
- TIMM21 (translocase of inner mitochondrial membrane 21)
- LEMD3 (LEM domain containing 3)
- GCA (grancalcin)
- HTT (huntingtin)
- MTA1 (metastasis associated 1)
- CEP55 (centrosomal protein 55)
- RNF113A (ring finger protein 113A)
- MYO3B (myosin IIIB)
- XPNPEP1 (X-prolyl aminopeptidase 1)
- SLC9D1 (solute carrier family 9 member D1)
- COG5 (component of oligomeric golgi complex 5)
- PGM2 (phosphoglucomutase 2)
- TRIP12 (thyroid hormone receptor interactor 12)
- GINS4 (GINS complex subunit 4)
- TRUB1 (TruB pseudouridine synthase family member 1)
- BCHE (butyrylcholinesterase)
- HSCB (HscB mitochondrial iron-sulfur cluster cochaperone)
- CASP6 (caspase 6)
- PITPNA (phosphatidylinositol transfer protein alpha)
- PNMA1 (PNMA family member 1)
- GTF2F1 (general transcription factor IIF subunit 1)
- TCN1 (transcobalamin 1)
- CRYAB (crystallin alpha B)
- STUB1 (STIP1 homology and U-box containing protein 1)
- UAP1L1 (UDP-N-acetylglucosamine pyrophosphorylase 1 like 1)
- CD2BP2 (CD2 cytoplasmic tail binding protein 2)
- RSF1 (remodeling and spacing factor 1)
- STARD7 (StAR related lipid transfer domain containing 7)
- SPTA1 (spectrin alpha, erythrocytic 1)
- IRF2BP1 (interferon regulatory factor 2 binding protein 1)
- ATF7IP (activating transcription factor 7 interacting protein)
- ATRAID (all-trans retinoic acid induced differentiation factor)
- TXNIP (thioredoxin interacting protein)
- BCAR1 (BCAR1 scaffold protein, Cas family member)
- MED10 (mediator complex subunit 10)
- TOM1L2 (target of myb1 like 2 membrane trafficking protein)
- ZC3H13 (zinc finger CCCH-type containing 13)
- NENF (neudesin neurotrophic factor)
- ARMC1 (armadillo repeat containing 1)
- MRFAP1 (Morf4 family associated protein 1)
- APOO (apolipoprotein O)
- TMT1A (thiol methyltransferase 1A)
- BAG2 (BAG cochaperone 2)
- TELO2 (telomere maintenance 2)
- EXOC5 (exocyst complex component 5)
- DHX29 (DExH-box helicase 29)
- CRIPT (CXXC repeat containing interactor of PDZ3 domain)
- RPL24 (ribosomal protein L24)
- UPF2 (UPF2 regulator of nonsense mediated mRNA decay)
- COQ9 (coenzyme Q9)
- C1orf35 (chromosome 1 open reading frame 35)
- BAG1 (BAG cochaperone 1)
- PPP1R7 (protein phosphatase 1 regulatory subunit 7)
- C12orf57 (chromosome 12 open reading frame 57)
- INTS1 (integrator complex subunit 1)
- THEM4 (thioesterase superfamily member 4)
- STAMBP (STAM binding protein)
- SMAD5 (SMAD family member 5)
- HAGH (hydroxyacylglutathione hydrolase)
- HDAC7 (histone deacetylase 7)
- MAPK1 (mitogen-activated protein kinase 1)
- AP3S2 (adaptor related protein complex 3 subunit sigma 2)
- USP39 (ubiquitin specific peptidase 39)
- ISG20L2 (interferon stimulated exonuclease gene 20 like 2)
- DR1 (down-regulator of transcription 1)
